GO term: JUN kinase binding
Species: Xenopus tropicalis
Database: Gene Ontology annotations
Description: Binding to JUN kinase, an enzyme that catalyzes the phosphorylation and activation of members of the JUN family.
Identifier: GO:0008432
Synonyms: JNK binding
Parent terms: is a protein kinase binding
Aspect: molecular function
Evidence codes: IBA biological aspect of ancestor

Genes annotated directly: enables, IBA (5):
LOC100493724, mapk8ip1, mapk8ip2, mapk8ip3, spag9
